Organism: Caenorhabditis elegans
Source: WormEnrichr library Anatomic Associations WormBase 2018
Set type: genes associated with an anatomical structure

Genes (28):
arl-13, arl-6, bbs-1, bbs-2, bbs-5, bbs-8, ceh-13, che-13, che-2, cho-1, dmd-3, eat-20, gly-2, ida-1, ins-2, ldb-1, lov-1, mab-20, mab-21, mab-23, mab-3, mec-6, osm-12, osm-5, pkd-2,
sop-3, unc-130, unc-17

Gene list: R2AR(WBbt:0004041)
